# Proteins with Altered Expression in Endometriosis

Organism: Homo sapiens
Source: Enrichr library Elsevier Pathway Collection
Set type: genes taking part in a curated pathway
Resource: http://www.transgene.ru/disease-pathways/

Genes (41):
- ANGPT2 (angiopoietin 2)
- WT1 (WT1 transcription factor)
- CYP26A1 (cytochrome P450 family 26 subfamily A member 1)
- HSD17B1 (hydroxysteroid 17-beta dehydrogenase 1)
- NANOG (Nanog homeobox)
- ANGPT1 (angiopoietin 1)
- KDR (kinase insert domain receptor)
- CYP19A1 (cytochrome P450 family 19 subfamily A member 1)
- MMP7 (matrix metallopeptidase 7)
- SNAI2 (snail family transcriptional repressor 2)
- TNF (tumor necrosis factor)
- TIMP1 (TIMP metallopeptidase inhibitor 1)
- HSD3B2 (hydroxy-delta-5-steroid dehydrogenase, 3 beta- and steroid delta-isomerase 2)
- STRA6 (signaling receptor and transporter of retinol STRA6)
- STAR (steroidogenic acute regulatory protein)
- VEGFA (vascular endothelial growth factor A)
- MMP2 (matrix metallopeptidase 2)
- CYP11A1 (cytochrome P450 family 11 subfamily A member 1)
- IL1B (interleukin 1 beta)
- RBP1 (retinol binding protein 1)
- MMP9 (matrix metallopeptidase 9)
- MMP3 (matrix metallopeptidase 3)
- CDH1 (cadherin 1)
- FOXO1 (forkhead box O1)
- TWIST1 (twist family bHLH transcription factor 1)
- CRABP2 (cellular retinoic acid binding protein 2)
- NR5A1 (nuclear receptor subfamily 5 group A member 1)
- ESR2 (estrogen receptor 2)
- ITGB1 (integrin subunit beta 1)
- VEGFC (vascular endothelial growth factor C)
- SULT1E1 (sulfotransferase family 1E member 1)
- NR2F2 (nuclear receptor subfamily 2 group F member 2)
- POU5F1 (POU class 5 homeobox 1)
- CTNNB1 (catenin beta 1)
- ALDH1A2 (aldehyde dehydrogenase 1 family member A2)
- HSD17B2 (hydroxysteroid 17-beta dehydrogenase 2)
- VIM (vimentin)
- MMP1 (matrix metallopeptidase 1)
- LEP (leptin)
- PTGS2 (prostaglandin-endoperoxide synthase 2)
- PGR (progesterone receptor)
